Organism: Caenorhabditis elegans
Source: WormBase phenotype annotations

Genes whose perturbation gives this phenotype (4):
- ego-1 (RNA-directed RNA polymerase): (allele) WB:WBVar00094610
- ego-3: (allele) WB:WBVar00094614
- nath-10 (RNA cytidine acetyltransferase): (allele) WBPaper00040608
- rrf-3 (RNA-directed RNA polymerase): (allele) WBPaper00035246

Phenotype: spermatogenesis delayed
The progression of immature germ cells to functional sperm is retarded compared to control.
Identifier: WBPhenotype:0000356
Parent terms: is a spermatogenesis variant; is a developmental delay
